# PMC2575530__F2

Organism: Homo sapiens
Source: Harmonizome dataset PFOCR Pathway Figure Associations 2024
Set type: pathway
Association: protein-pathway associations extracted from figures in published literature
Measurement: association by literature curation

Insulin-like growth factor-I signaling pathway involved in breast cancer (Pathway Figure Optical Character Recognition, )

Genes (8):
BAD, GRB2, GSK3B, IGF1, IRS1, MTOR, PTEN, SOS1

Study: PMC2575530
Link: https://pfocr.wikipathways.org/figures/PMC2575530__F2.html
